KZR-504
Homo sapiens, Probes & Drugs

Targets (4):
- PSMB1 (proteasome 20S subunit beta 1): biochemical pActivity 4.82
- PSMB9 (proteasome 20S subunit beta 9): inhibitor; biochemical pActivity 7.29; cellular pActivity 6.87
- PSMB5 (proteasome 20S subunit beta 5): biochemical pActivity 5.16
- PSMB8 (proteasome 20S subunit beta 8): biochemical pActivity 5.37
